DNA 5'-adenosine monophosphate hydrolase activity
Candidozyma auris, Gene Ontology annotations

Catalysis of the reactions: a 5'-end adenosine-5'-diphospho-5'-2'-deoxyribonucleoside-DNA + H2O = a 5'-end 5'-phospho-2'-deoxyribonucleoside-DNA + AMP + 2 H+; and: a 5'-end adenosine-5'-diphospho-5'-ribonucleoside-2'-deoxyribonucleotide-DNA + H2O = a 5'-end 5'-phospho-ribonucleoside-2'-deoxyribonucleotide-DNA + AMP + 2 H+. Nucleophilic release of a covalently linked adenylate residue from a DNA strand, leaving a 5' phosphate terminus.

Identifier: GO:0033699
Synonyms: DNA 5'-adenylate hydrolase activity
Parent terms: is a pyrophosphatase activity
Aspect: molecular function
Evidence codes: IEA electronic annotation

Genes annotated directly (1):
- B9J08_002647: enables, IEA
